Guanosine monophosphate
Homo sapiens, Harmonizome dataset HMDB Metabolites of Enzymes

Link: http://www.hmdb.ca/metabolites/HMDB01397
Set type: metabolite
Association: protein-metabolite associations by manual literature curation
Measurement: association by literature curation

Genes (188):
RRAGC, RASGEF1B, DOCK7, GPSM1, GNAI2, DOCK4, RGL2, GNB2, RRAGB, GMPR2, RALGPS2, DEF6, MCF2L, GUK1, GNL1, GNG7, RHOQ, HRAS, NT5M, ARHGEF10L, ATIC, GNA13, ARHGEF39, RIT2, GRAP,
GEM, RIC8B, CDC42, ARHGEF18, GNG12, GNAI1, GNG11, RASGEF1C, GNG3, PLEKHG6, KNDC1, HERC1, DOCK1, PDE10A, TIAM2, RAC1, DOCK8, GAPVD1, ARHGEF1, GNAO1, GNAT2, RAPGEF6, GNA12, LPAR2, PSD4,
PDE11A, RCC2, ARHGEF25, ARHGEF17, IQSEC1, HPRT1, PDE1A, PDE8B, GNB3, PDE7A, ITPA, PDE5A, PREX2, PDE4A, PDE8A, ARHGEF11, ENTPD4, RAPGEF5, APRT, PDE1C, ENTPD5, NGEF, GNG13, GRB2, ELMO2,
PSD, RAPGEFL1, ENTPD6, CANT1, ELMO1, ARHGEF12, GNB5, PDE3A, PDE3B, NT5C, GNAQ, PDE6C, GNB4, PDE9A, MCF2, RAC2, DOCK3, RRAGD, ARHGEF6, ARHGEF7, NUDT2, ARHGEF3, ENTPD8, IQSEC3, GNGT1,
PDE6G, SORBS3, PSD3, NT5E, ABI1, TGM3, NT5C1B, PDE2A, VAV2, DOCK10, NT5C3A, GNAZ, DLG4, EIF5, RGL3, PREB, DOCK2, NPR2, GNAI3, PDE4B, RIN1, GNAL, ALS2CL, ARHGEF28, RAB3IL1,
GNG8, HINT1, PDE7B, CCPG1, GNAT1, RIN2, RIN3, RIC8A, ENTPD3, SERGEF, GNG5, RIT1, PDE6H, MCF2L2, RAB5B, DOCK6, NPR1, DOCK5, NET1, PDE4C, RASGRP3, PDE1B, PDE6B, GNGT2, GMPR,
GNG2, RP2, NT5C2, GNAS, RAPGEF4, GNA15, PDE6D, RGL1, PDE6A, ECT2L, GUCY2C, ELMO3, FARP2, RALGPS1, RAPGEF2, RAB5A, GNG4, RRAGA, PREX1, GMPS, RASGEF1A, ENTPD1, NT5C1A, CTNNAL1, CNGA3,
ARHGEF4, SAR1B, ARHGEF37, GNA11, RAPGEF3, ARHGEF9, PDE4D, GNB1, RANBP3, GNA14, SWAP70, RHOU, GNG10
